Organism: Homo sapiens
Source: MSigDB 2026.2.Hs, GO biological process

Members (793):
ABCC1 ABCD1 ABCD2 ABCF1 ABHD12 ABHD17A ABHD8 ACE2 ACER3 ACKR1 ACOD1 ACVR1 ADAM17 ADAM8 ADAMTS12 ADCY1 ADCY7 ADCY8 ADGRE5 ADIPOQ ADM ADORA1 ADORA2A ADORA3 AFAP1L2
AGER AGR2 AGT AGTR1 AGTR2 AHR AHSG AIF1 AIM2 AKNA ALOX15 ALOX5 ANO6 ANXA1 AOAH AOC3 APCS APIP APOA1 APOD APOE APOL2 APOL3 APP APPL1
APPL2 AREL1 ARMH4 ARNT ASS1 AZU1 BCL6 BCL6B BDKRB1 BDKRB2 BIRC2 BIRC3 BLNK BLOC1S6 BMP2 BMP6 BMPR1B BRCC3 BRD4 BST1 BTK C1QA C1QTNF3 C2CD4A C2CD4B
C3 C3AR1 C4A C4B C5 C5AR1 CALHM2 CAMK2N1 CAMP CARD18 CARD8 CARD9 CASP1 CASP12 CASP3 CASP4 CASP5 CASP6 CASP7 CASP8 CASR CCDC92 CCL1 CCL11 CCL13
CCL14 CCL15 CCL16 CCL18 CCL19 CCL2 CCL20 CCL21 CCL22 CCL23 CCL24 CCL25 CCL26 CCL27 CCL28 CCL3 CCL3L3 CCL4 CCL4L2 CCL5 CCL7 CCL8 CCN3 CCN4 CCR1
CCR2 CCR3 CCR4 CCR5 CCR6 CCR7 CCRL2 CD200 CD200R1 CD200R1L CD24 CD36 CD4 CD40 CD40LG CD44 CD47 CD6 CD68 CD69 CD81 CD83 CDH5 CEBPA CEBPB
CELA1 CELF1 CFH CHI3L1 CHIA CHID1 CHRNA7 CHST2 CHUK CLEC12A CLEC7A CLOCK CLU CMA1 CMKLR1 CMKLR2 CNTF CPTP CREB3L3 CRP CSF1R CSNK1A1 CST7 CTNNBIP1 CUEDC2
CUL1 CUL3 CX3CL1 CX3CR1 CXCL1 CXCL10 CXCL11 CXCL13 CXCL17 CXCL2 CXCL5 CXCL6 CXCL8 CXCL9 CXCR2 CXCR3 CXCR4 CXCR6 CYBA CYBB CYLD DAGLA DAGLB DDT DDX3X
DEFB114 DHX33 DHX9 DNASE1 DNASE1L3 DPEP1 DPP9 DSG1 DSG2 EDNRB EIF2AK2 ELANE ELF3 ELF4 ENPP3 EPHB2 EPO EPX ETS1 EXTL3 EZH2 F11R F12 F2 F2R
F3 F7 FADS2 FAM120A FAM76B FBN1 FBXL2 FBXO3 FCER1A FCER1G FCGR1A FCGR1BP FCGR2A FCGR2B FCGR2C FCGR3A FCGR3B FEM1A FFAR2 FFAR3 FFAR4 FGR FNDC4 FOLR2 FOS
FOXP1 FPR2 FURIN FUT7 FXR1 FYN GATA3 GBA1 GBP1 GBP2 GBP3 GBP5 GGT1 GGT2P GGT3P GGT5 GHRL GHSR GIT1 GNA14 GNAS GPER1 GPR141 GPR31 GPR4
GPR68 GPS2 GPSM3 GRN GSDMA GSDMB GSDMC GSDMD GSDME GSTCD GSTP1 GZMA GZMB GZMK HBA1 HBA2 HBB HCK HDAC4 HDAC5 HDAC9 HIF1A HLA-DRB1 HLA-E HMGB1
HMGB2 HMOX1 HNRNPA0 HP HPSE HRH1 HRH4 HSPA8 HSPG2 HTR2A HYAL1 HYAL2 HYAL3 IFI16 IFI27 IFI35 IFNA2 IFNG IFNGR1 IFNGR2 IGF1 IGHE IGHG1 IKBKB IKBKG
IL10 IL10RA IL10RB IL12B IL13 IL13RA2 IL15 IL16 IL17A IL17B IL17C IL17D IL17F IL17RA IL17RB IL17RC IL17RE IL17REL IL18 IL18R1 IL18RAP IL1A IL1B IL1R1 IL1R2
IL1RAP IL1RN IL2 IL20 IL20RA IL21 IL22 IL22RA1 IL22RA2 IL23A IL25 IL26 IL2RA IL33 IL33R IL36A IL36B IL36G IL36R IL36RN IL37 IL38 IL4 IL4R IL5
IL6 IL6R IL6ST IL9 INS IRAK1 IRAK2 IRAK4 IRF3 IRGM ISL1 ITCH ITGAL ITGAM ITGB1 ITGB2 ITIH4 JAK2 KARS1 KCNK13 KCNK6 KDM4D KDM6B KIT KLF4
KLKB1 KLRG1 KRT16 LACC1 LAMP2 LAT LATS1 LATS2 LBP LCN2 LDLR LEP LEPR LETMD1 LGALS1 LGALS2 LGALS9 LIAS LILRA5 LILRB4 LOXL3 LPCAT3 LPL LRFN5 LRP1
LRRC19 LRRK2 LTB4R LY75 LYN LYZ MACIR MAP3K20 MAP3K7 MAP3K8 MAPK1 MAPK13 MAPK14 MAPK3 MAPK7 MAPK8 MAPK9 MAPKAPK2 MAPT MARCHF5 MARK4 MAVS MBL2 MDK MEFV
METRNL MFHAS1 MGLL MGST2 MIR105-1 MIR125A MIR126 MIR129-1 MIR130B MIR135A1 MIR136 MIR138-1 MIR140 MIR141 MIR142 MIR144 MIR145 MIR146A MIR149 MIR15A MIR15B MIR16-1 MIR17 MIR181A2 MIR181B1
MIR181C MIR187 MIR195 MIR197 MIR199A1 MIR19A MIR19B1 MIR203A MIR204 MIR205 MIR206 MIR20A MIR21 MIR22 MIR221 MIR222 MIR223 MIR26A1 MIR302E MIR30C2 MIR31 MIR324 MIR338 MIR361 MIR378A
MIR3909 MIR4286 MIR488 MIR590 MIR657 MIR675 MIR766 MIR920 MIR92A1 MIR93 MIR98 MIRLET7G MKRN2 MMP25 MMP26 MMP3 MMP8 MMP9 MTOR MVK MYD88 NAIP NAMPT NAPEPLD NCF1
NCR3 NEAT1 NEK7 NFAM1 NFATC1 NFATC3 NFATC4 NFKB1 NFKBIA NFKBIZ NFX1 NINJ1 NKG7 NLRC3 NLRC4 NLRP1 NLRP10 NLRP11 NLRP12 NLRP13 NLRP14 NLRP2 NLRP3 NLRP4 NLRP5
NLRP6 NLRP7 NLRP8 NLRP9 NMI NOD1 NOD2 NOS2 NOX1 NOX4 NPFF NPY NPY5R NR1D1 NR1D2 NR1H2 NR1H3 NR1H4 NR3C1 NR4A3 NR5A2 NRROS NUPR1 ODAM OGT
OR6A2 ORM1 ORM2 OSM OSMR OTULIN P2RX7 PARK7 PARP4 PDCD1 PDCD4 PDE2A PER1 PF4 PF4V1 PIK3AP1 PIK3CD PIK3CG PJA2 PLA2G2A PLA2G2D PLA2G2E PLA2G3 PLA2G4B PLA2G4C
PLA2G7 PLAA PLCG1 PLCG2 PLK2 PLSCR1 PNMA1 PPARA PPARG PPBP PPP1R13L PPP2CA PRDX5 PRKAR1A PRKAR1B PRKAR2A PRKAR2B PRKCA PRKCD PRKD1 PRMT2 PRMT2IP PRNP PROC PROK2
PSEN1 PSG9 PSMA1 PSMA6 PSMB4 PTAFR PTGER3 PTGER4 PTGES PTGIS PTGS2 PTN PTPN2 PTPN22 PTPN6 PTPRC PTX3 PXK PYCARD PYDC2 PYDC5 RAC1 RARRES2 RB1 RBX1
REG3A RELA RHBDF2 RIPK1 RIPK2 RORA RPS19 RTN4 S100A12 S100A8 S100A9 S1PR3 SAA1 SBNO1 SBNO2 SCG2 SCN11A SCUBE1 SELE SELENOS SEMA7A SERPINA3 SERPINE1 SETD4 SETD6
SHARPIN SHPK SIGIRR SIGLEC1 SIGLEC10 SIRPA SKP1 SLAMF8 SLC11A1 SLC18A2 SLC39A8 SMAD1 SMAD3 SMPDL3B SNAP23 SNCA SNX4 SOCS5 SOD1 SOD3 SPATA2 SPHK1 SPINK7 SRC STAP1
STAT3 STK39 STMP1 SYK SYT11 TAB2 TAC1 TAC4 TACR1 TAFA3 TBK1 TBX21 TBXA2R TEK TFRC TGFB1 THBS1 TICAM1 TIPE2 TLR1 TLR2 TLR3 TLR4 TLR6 TLR7
TLR9 TMEM219 TMIGD3 TMSB4X TNC TNF TNFAIP3 TNFAIP6 TNFRSF11A TNFRSF1A TNFRSF1B TNFRSF4 TNFRSF6B TNFSF11 TNFSF14 TNFSF18 TNFSF4 TNIP1 TRADD TRAF1 TRAF2 TRAF3IP2 TRAF5 TREM2 TRIM11
TRIM14 TRIM21 TRIM31 TRIM45 TRIM65 TRPV4 TSLP TSPAN18 TTBK1 TTC1 TUSC2 TXNIP TYRO3 TYROBP UACA UBAC2 UFL1 USP14 USP18 USP50 VAMP7 VAMP8 VCAM1 VNN1 VPS35
VPS54 WNK4 WNT5A XBP1 XCL1 XCL2 XCR1 XIAP YES1 ZBP1 ZC3H12A ZDHHC1 ZDHHC12 ZDHHC5 ZDHHC9 ZFP36 ZNFX1 ZP3

Gene list: GOBP_INFLAMMATORY_RESPONSE
inflammatory response
Exact source: GO:0006954
